GO term: histone H4 reader activity
Species: Macaca mulatta
Database: Gene Ontology annotations
Description: A histone reader that specifically binds either to an unmodified histone H4 or a form modified by a post-translational modification on a specific residue. The most common PTMs on histones are methylation, acetylation and phosphorylation.
Identifier: GO:0140008
Parent terms: is a histone reader activity
Child terms with annotated genes: histone H4K20me2 reader activity (5); histone H4K12ac reader activity (1); histone H4K5ac reader activity (1); histone H4K16ac reader activity (2); histone H4K20me1 reader activity (4); histone H4K20me3 reader activity (1)
Aspect: molecular function
Evidence codes: IBA biological aspect of ancestor; IEA electronic annotation

Genes annotated directly (3):
- BRDT (bromodomain testis associated): enables, IEA
- THAP7 (THAP domain containing 7): enables, IEA
- TDRD3 (tudor domain containing 3): enables, IBA; IEA

Further genes annotated to more specific terms (11):
NCAPD3, TP53BP1, BRD2, KDM4A, L3MBTL2, TAF1, TTLL12, NCAPG2, MBTD1, MSL3, PWP1
